Organism: Mus musculus
Source: miEAA, miRTarBase mature

microRNAs (20):
mmu-miR-369-3p, mmu-miR-297b-3p, mmu-miR-344e-3p, mmu-miR-466b-3p, mmu-miR-669f-3p, mmu-miR-466a-3p, mmu-miR-466c-3p, mmu-miR-410-3p, mmu-miR-374b-5p, mmu-miR-471-5p, mmu-miR-466o-3p, mmu-miR-466p-3p, mmu-miR-1b-5p, mmu-miR-466e-3p, mmu-miR-466m-3p, mmu-miR-466f-3p, mmu-miR-467f, mmu-miR-466d-3p, mmu-miR-467g, mmu-miR-344d-3p

microRNA set: Tmem161b
